Trinitrobenzenesulfonic Acid
Homo sapiens, Harmonizome dataset CTD Gene-Chemical Interactions

Link: http://ctdbase.org/detail.go?type=chem&acc=D014302
Set type: chemical
Association: gene-chemical associations by manual literature curation
Measurement: association by literature curation

Genes (39):
- BCL2L11 (BCL2 like 11)
- CLDN1 (claudin 1)
- TRPV1 (transient receptor potential cation channel subfamily V member 1)
- CYP1A2 (cytochrome P450 family 1 subfamily A member 2)
- CXCL8 (C-X-C motif chemokine ligand 8)
- IFNG (interferon gamma)
- NOS2 (nitric oxide synthase 2)
- IGF1 (insulin like growth factor 1)
- MPO (myeloperoxidase)
- RELA (RELA proto-oncogene, NF-kB subunit)
- TGFB1 (transforming growth factor beta 1)
- ALPI (alkaline phosphatase, intestinal)
- NFKBIA (NFKB inhibitor alpha)
- NR1I2 (nuclear receptor subfamily 1 group I member 2)
- ICAM1 (intercellular adhesion molecule 1)
- IL10 (interleukin 10)
- CYP2E1 (cytochrome P450 family 2 subfamily E member 1)
- PPARG (peroxisome proliferator activated receptor gamma)
- SIRT1 (sirtuin 1)
- HMOX1 (heme oxygenase 1)
- CD44 (CD44 molecule (IN blood group))
- IL1B (interleukin 1 beta)
- JUN (Jun proto-oncogene, AP-1 transcription factor subunit)
- MAPK9 (mitogen-activated protein kinase 9)
- CCL3 (C-C motif chemokine ligand 3)
- PTGS2 (prostaglandin-endoperoxide synthase 2)
- MMP9 (matrix metallopeptidase 9)
- VCAM1 (vascular cell adhesion molecule 1)
- BAX (BCL2 associated X, apoptosis regulator)
- TNF (tumor necrosis factor)
- IL6 (interleukin 6)
- TJP1 (tight junction protein 1)
- IL4 (interleukin 4)
- AHR (aryl hydrocarbon receptor)
- OCLN (occludin)
- IL12B (interleukin 12B)
- PECAM1 (platelet and endothelial cell adhesion molecule 1)
- CASP3 (caspase 3)
- NR1H4 (nuclear receptor subfamily 1 group H member 4)
